# SCYL2 IDG kinase ARCHS4 coexpression

Organism: Homo sapiens
Source: Enrichr library ARCHS4 IDG Coexp
Set type: genes whose expression correlates most with the named gene across public RNA-seq samples
Resource: http://amp.pharm.mssm.edu/archs4

Genes (299):
OPA1, SETX, RP11-611L7.2, G2E3, IPMK, GPR180, FAM171B, MTPN, LAMTOR3, TMED2, ATP2C1, TTC5, RAB1A, KIF7, TRIP12, STRN, LTN1, MCM7, ZNF664, ATP13A3, CSNK1G1, BRCC3P1, SNX13, CLCN3, ZDHHC13,
NUFIP2, SLC35E1P1, UBXN7, TPRKBP1, USP12, CLIP4, NCKAP1, CAPRIN1, SLC9A6, GSK3B, UBR1, CBX5, RIF1, GCC2, IPO7, PANK3, XK, VPS26A, MZT1, MAPK1IP1L, PUM2, VSIG10, ZNF254, GALNT1, SMG1P6,
KIF5B, PPP4R3B, SF3B1, C1QTNF9, RALGAPB, UBE3C, AC016894.1, FEM1B, FAM186B, KCTD20, BTBD1, NXPH2, USP9YP21, SEC24A, MLLT10P1, METTL9, LYSMD3, MIB1, RP3-340B19.2, SUDS3, EXOC6B, HECTD1, TWF1, RIPK1, ZNF7,
NRAS, CTNND1, ZNF91, BLTP1, CT55, DIP2B, EXOC5, CLINT1, ANKRD13C, ZNF451, SETP12, RP1-179N16.3, HRK, UBE2D1, RP1-37M3.8, TSTD2, ARL5B, NCOA4, BZW1, RAB5A, YES1, BLTP3B, TGIF2P1, SMARCA5, YWHAZ,
EPS15, ABCC4, CTB-51E13.1, UBE3A, RP1-223H12.5, IDE, ZFYVE9, MAPRE1, IRF2BP2, PRKCI, SEPTIN2, VCPIP1, ZC3H11A, KLHL9, RP11-1267H10.2, SLAIN2, RP11-345I18.4, PLCH1, PPP6C, UBQLN1, YME1L1, MARCHF7, CDK13, PRKAR1A, XYLT1,
TMOD3, CFAP97, TNPO1, OBI1, RAB10, UHMK1, SUGT1, ZNF207, TUBGCP3, CNOT1, DCLRE1A, PDS5A, PIK3C2A, GLYATL1P2, DENND4C, PTPN11, TLCD3A, CCNT1, CASK, PTPN12, CLIC4, ACBD3, PHLDB2, MED13L, HSPA13,
CALHM1, SCML1, CCNJ, EIF4G2, CAND1, ARHGAP12, CYP51A1, DDX3X, CDC42, GRIK4, ARPP19, IFIT6P, SP3, MICU2, CSGALNACT2, LCOR, ANKRD50, DCST2, VAMP7, ANO6, UBA6, RLIM, APAF1, LRRC4C, CTD-2266L18.1,
SLC35F5, CPNE3, XPOT, RARS1, KNTC1, DNAJC13, RYBP, SENP1, PIP5K1A, VEZT, RAD52, ZYG11B, RAD23B, AP1G1, PDCD6IP, TSG101, SPOPL, PCF11, PLS3, LARP4B, RPL23AP52, LRRC58, RAB6A, RELCH, AASS,
SLK, TNKS2, GDF11, AK3P5, AC010240.2, TTC21B, PTP4A1, ADAM9, AC069257.6, RAB27B, CSDE1, PCNX1, ZFP91, WASHC4, GNA13, RP11-361M10.3, MTCYBP16, MMADHC, ATP11B, UBR2, FAM13B, RP11-927P21.8, DNAAF5, RP11-606P2.1, AC073072.1,
TARBP1, GCC1, IGSF11, DPY19L2, CCDC6, RPL35AP31, TVP23CP1, SLC38A1, RBM12, AHCTF1, CANX, TM9SF3, KIF13A, TAS2R31, RP11-33B1.1, DACH1, ZNF107, UBXN2B, RP3-363L9.1, BMP2K, TAFA1, OSBPL8, PTBP3, DYRK2, CC2D2A,
RP11-464D20.2, ZBTB33, SUCO, SMU1, ZDHHC20, ADAM10, PIK3CB, ENTPD7, CLTC, DSE, PKN2, TMPRSS11GP, SMIM10, SPRTN, CCNE2, MED13, RAB18, ZNF24, REV3L, WSB1, PIK3CA, EGR1, CMPK1, LARP4, GAPDHP55,
CAB39, UPRT, SPAG9, FAM120A, ADCY10P1, DENND1B, CTNNB1, EEF2K, TET2, MEGF10, GFRA3, RP11-393I2.2, C1D, IBTK, FAM204BP, PICALM, G3BP2, SLC25A24, ZNF117, FAM199X, TMED5, MSH6, ERBIN, MFAP3
